Organism: Homo sapiens
Source: Enrichr library Rummagene signatures
Set type: gene sets mined from supplementary tables of open-access papers
Resource: https://rummagene.com/

Labelled up (619):
PSG3 TNFAIP2 ZNF670 MAP3K14 RND1 IFIH1 FXYD3 SLC9A2 PGM2L1 ERBB4 RASGRP1 PLCXD3 FBN2 BDKRB2 MDK TSKU CAPN2 PCDH1 RCN1 FAM13A WDR17 HDX GCNT4 SLC45A3 PTPRM
FOXO1 RNLS EIF3C SGCE TRIM16L PDLIM5 MCTP2 PPARG RDX GPC6 UNC5C NSA2 FAHD2A TNFAIP3 MAK SULF1 ATP8B2 TSPAN5 TRIB2 CEACAM6 ULBP1 KRT83 YARS2 ZNF365 ELAPOR1
PSG4 NRP2 ADM ZNF561 BBC3 CD109 SCNN1A CYP24A1 TSPAN6 DTX4 KIAA1549L DUSP10 KRT4 IRF1 SOX2 LYSMD4 NAALADL2 ABCC4 ELMO3 GPX8 ITPRID2 ENOX1 PARM1 TNFAIP8 TTC9
BBS9 SOX21 ULBP3 DENND2C DIO2 PCDH7 TRIM14 RAB27B ACSL1 TMPRSS4 ADGRG5 ZNF189 CASTOR1 GDF15 ERC2 HLA-DRB1 C3 COBL SERPINB8 EPHA4 FGF13 EDARADD NEXMIF PSG8 ROBO1
FOXQ1 KLHL29 NREP KRT15 N4BP3 EFCAB6 ALDH3B1 HS3ST5 FUT9 KRT6C CGNL1 FRK RIOX2 LRGUK ALDH1A3 NFKBIA DUSP4 NDRG1 GLDN PITPNM1 KLF5 HLA-DRB3 KRT6A SH3GL3 GSN
RASD1 PTPRH ATP2B4 STC2 TFG KRT6B PHLPP1 TP63 PCDHB12 PARP9 CRYBG3 SYBU PCDHAC1 ZCCHC10 TK2 RAB37 FLRT3 FLVCR1 PARP14 ARHGAP26 ITGB6 BDH2 EDN2 MDGA2 ADAMTS7
NEK11 CCDC85A SCD SLIRP TNFRSF21 ARRB1 RAP2B TRANK1 CYLD CEACAM1 ITPR1 ADAMTS9 S100A8 RIMS2 HLA-DRB4 KTN1 KLHDC7B CSGALNACT1 KIF21B ISG15 CD59 LRIG3 IL6ST SEMA3E KDSR
NTSR1 ETV5 DTX3L GLIS3 FRMD4B GPRIN3 PCDHB13 TRIM29 BTC ACP6 PPFIA4 IGSF1 MUC5B LIF PSCA LAMB3 KLF3 HERPUD1 TGFBI NAV2 ENTPD1 PNRC1 PDE4D RNF145 CCDC40
SPAG4 CNN2 CBLB PSG1 KIF9 SPATS2L SLCO3A1 TNFSF10 CPD CAPN9 LHFPL2 TPPP GOLM1 CORO2A HS6ST2 CAT DNAL1 SERPINB5 NANS AREG RELB CD55 PPFIBP2 CAMK2D JPH2
PDK1 EHHADH NTN4 PRR15 SATB2 IGFBP3 CEMIP ABCC3 ADGRF4 ZNF136 MUC16 SELL HPGD TERB1 FAT4 RUBCNL TMEM265 NECTIN4 CTSZ FGD6 PLEKHM3 GLRA3 NFE2L3 ANKRD24 JAG1
CCL28 SLC25A45 DNAH7 APOL1 TRIP6 FAHD2B SLC9A4 KIAA1217 MGST1 SLC2A12 DBR1 DSC2 LXN SLC16A5 CALCR SEMA3A PKIB CEP126 ZMAT4 CTSF HIGD1A LRRN2 ZNF266 LFNG EPB41L4A
MAOA PSG9 SLC25A46 HS3ST3B1 MX2 PHLDB2 CEACAM5 HLA-DQB1 MAPK4 GRB7 MTURN THRB ITPRIPL2 TFR2 TRIM2 WNT11 SKIDA1 CLCF1 LRRC15 ARRDC3 SHH LAMC2 SERHL LTBR DDX60
NFKBIZ CCSER1 SPNS2 PCDHB11 SASH1 ENC1 NT5C FAM174A OAS1 CFAP92 LTBP2 SLC8A1 MVP TRIM16 TIMP3 ELF3 KLF7 MAP1B CAPN13 KLK6 MKRN2OS CP PKP3 IKZF2 HOXA13
FMO5 DMGDH KRT13 ADORA1 PCDHGA6 BHLHE40 KIAA0825 SH3PXD2A XKR9 IL1R1 HLA-DQB2 TBX3 ZKSCAN1 PPP1R9A PTGES HLA-DRB5 CLDN15 SERPINE1 PSG7 SLC6A14 CRAT PSG6 TCP11L2 ADM2 OTULINL
ANXA3 S100A9 FNDC3B HERC3 LRRK1 B3GNT3 MYO16 DDIT4 QPRT L3MBTL1 NME7 LOXL1 IKZF3 JUNB GCNT1 EIF2B2 PSD3 ATP1B1 NR4A1 FUOM ABLIM1 KRT81 NCMAP SLC43A2 MOB3C
SLC25A20 UBE2E2 QSOX1 KRT16 NUAK1 CDKL4 SH2D4A ZBTB20 MCTP1 PCDHB5 SYK SMOX CENPV OASL ABCC2 PARP10 GPR37 DMPK CILP2 SACK1F CCNG2 SAT1 KLRG2 NPR1 KCNQ4
CDC42EP3 NPAS2 SHROOM1 GPR160 RNF7 MR1 FSTL3 ACOT11 SERHL2 SP100 EPAS1 IFI30 SOX9 KLHL7 CAST GJA1 CREG2 LIPH ATG4A IL4R KRT80 HPDL SLC2A10 CPE DHRS2
CD44 YPEL2 ZNF512 SAMD12 RNF207 RND3 MAF RNF144B COL17A1 ARRDC4 DPYD MBP ZNF654 CCPG1 SORL1 EIF3CL TRIM72 FBXL13 CAVIN1 FBXO32 FAT1 BMF ST6GALNAC2 RIPK4 ZNF462
LYPD1 SLC37A2 ZNF385A CYFIP2 KLF2 ABCA1 KCNN4 SYT10 TNS3 ARHGEF38 COL4A6 MX1 DDR1 ALDH3A1 KCND3 INHBA FOSB ADAM19 TFEB MFSD1 SLC22A15 UNC5B PLSCR1 ACYP2 HSH2D
ERMARD PCDHB8 SMIM10 AQP3 BMPR1B ATP8A1 LYPD3 CEACAM7 MST1R MITF TLCD5 SLAIN1 KRT7 PMEPA1 TRIM38 TGM2 SYNPO2 DHRS3 BHLHE41 MB BRWD3 ABTB3 PLXNA2 ASPH SAMD4A
NDRG4 LIMCH1 DUSP11 MAML2 APOL6 TMC7 KLHL24 MACC1 RNF125 FURIN FOXO4 TNS4 ULBP2 ARMCX6 WLS ALCAM PCDHB14 SIGLEC15 NEK9 DCBLD2 KRT86 DOCK11 TSPAN12 IGSF11 NIM1K
LAMA3 TMPRSS13 KRCC1 TXNIP ADCY5 STUM IFIT3 B4GALT4 CYP1A1 CITED4 TSPAN1 TFF1 ZNF319 PLEKHG1 EGFR ZFP36L1 PLPP2 CASD1 SMPD3 BTG2 ANKRD35 KRR1 DIPK1B PRKD1 OPN3
TRAK1 ST3GAL5 FAM174B ZIC1 DUSP16 GRIN3B PRICKLE1 DNAJC19 MACROD2 GPR87 TMEM94 MALL SMIM22 ZNF124 THEM4 SMIM10L2A BST2 TBC1D19 DMKN SPOCK1 SMIM10L2B HNMT CLIP2 HK2 APOL2
S100A16 RMP64 CRYBG2 PITX1 CALML5 BIK IGFBP5 FBN1 SEMA5A PPM1K GRHL3 COL4A5 DGAT2 ELL2 PRDM5 ZNF827 ETV6 SUB1 FIGN ZC3H8 NFIX SIPA1 ZNF423 NEK6 DNAI4
BCAS1 TENM4 ZBTB26 PBXIP1 HOMER3 GADD45G CREBRF BCL6 RNF170 MPZL2 GPR37L1 SPIRE2 DNAH5 SH3TC2 GALNT18 NAV3 CALCOCO1 DUSP1 ZNF562

Gene set: PMC9533694-MOL2-16-3410-s013.xlsx-FIR20vsREST DEMs-FIR20 Vs REST DEMs Up
Study: PMC9533694
